Organism: Drosophila melanogaster
Source: Gene Ontology annotations
Aspect: biological process
Evidence codes: IMP mutant phenotype

Genes annotated directly (1):
- RhoGEF2 (Rho guanine nucleotide exchange factor 2): involved in, IMP PMID:9428514

GO term: anterior midgut invagination
Internalization of the anterior midgut into the interior of the embryo.
Identifier: GO:0007375
Parent terms: is a morphogenesis of embryonic epithelium; part of gastrulation involving germ band extension
